Gene set: CGTHW1 THYROID
Species: Homo sapiens
Database: Enrichr library Cancer Cell Line Encyclopedia
Set type: genes highly expressed in a cancer cell line relative to other lines
Resource: https://portals.broadinstitute.org/ccle/home

Genes (112):
AASDH, ACP5, ADAMTS14, ADAMTSL1, ADTRP, AK5, APCDD1L, AQP1, BGN, C11orf68, CCN4, CDH23, CHST1, CNIH3, CNTN3, COL10A1, COL23A1, COL6A2, COLEC12, COX8A, CPXM2, CSMD2, CUBN, CXCL12, DRD1,
EXOC1, FAM43B, FHAD1, FIP1L1, FLJ38379, GBP5, GREM1, GUCY1A2, GUSBP1, HHIP, HIVEP3, HTR1F, IGSF5, ITGA11, ITPKA, KCNG1, KDR, KRTAP1-5, LDB2, LINC00471, LNX1, LOC100130894, LOC100134259, LOC100292680, LOC100505491,
LOC100505710, LOC100506385, LOC100506827, LOC100507557, LOC100507642, LOC149773, LOC152742, LOC283143, LOC284561, LOC387895, MFAP4, MMP3, MRGPRF, NDP, NEFM, NPAS3, NPTX2, NR1D1, NTNG1, OLFML2B, OLFML3, OOEP, OR10J1, OSCAR, PALM3,
PDE7B, PDGFRA, PRDM16, PRKAB2, PRKACA, PRRX1, PTH2R, RNF216, SART1, SCFD2, SLC14A1, SLC35F4, SNHG28, SOCS5, SRP72, STARD8, SUN1, SUN3, TAC1, TLR5, TMEM119, TMEM130, TMEM132B, TMEM204, TMEM31,
TNFRSF10D, TRO, TUBA3C, VAT1L, VEPH1, WBP2NL, WDR83, ZMYND12, ZNF333, ZNF599, ZNF846, ZNF853
